Organism: Mus musculus
Source: TFLink, small-scale evidence

Targets (1):
- Hoxd3 (homeobox D3): inferred by curator [TRRUST]; PMID 9441667, 29087512

Transcription factor: Hoxa3 (homeobox A3)
